# congenital disorder of glycosylation type IIf

Organism: Homo sapiens
Source: Alliance of Genome Resources disease annotations
Evidence codes: IAGP association of genotype and phenotype

A congenital disorder of glycosylation type II that has material basis in an autosomal recessive mutation of the SLC35A1 gene on chromosome 6q15.

Associated genes (1):
- SLC35A1 (solute carrier family 35 member A1): implicated, IAGP

Identifier: DOID:0070258
Synonyms: carbohydrate deficient glycoprotein syndrome type IIf; CDG2F; CDG IIF; CDGIIF; CMP-sialic acid transporter deficiency; congenital disorder of glycosylation type 2F
Parent terms: is a congenital disorder of glycosylation type II; is a autosomal recessive disease
